# Phacomatosis pigmentovascularis

Organism: Homo sapiens
Source: Enrichr library Rare Diseases AutoRIF ARCHS4 Predictions
Set type: genes associated with a disease
Resource: https://amp.pharm.mssm.edu/geneshot/

Genes (200):
ABCA2, ABL1, AC255361.1, ACAP3, ACO2, ADAM11, ADD1, ADGRB2, ADGRL1, AGAP1, AGAP3, AMPD1, AP3D1, APP, ARF3, ARHGAP35, ARHGEF25, ASPNAT, ATN1, ATP13A2, ATP2A1, ATP2A2, ATXN7L3, BCAR1, BCL2L2,
BIN1, BRSK1, BTBD2, C1orf115, CA11, CACNB1, CADM3, CALM3, CAMK2A, CAMTA2, CASKIN1, CASQ1, CDC42BPB, CENPB, CEP170B, CIC, CKM, CLIP2, CLSTN3, CLUH, COBL, COQ8A, CORO6, CPLX1, CTIF,
CYP11A1, DAB2IP, DCTN1, DDN, DGKZ, DIRAS1, DLG4, DNAJB2, DNM1, DVL1, DYNC1H1, DYNLL2, EEF1A2, EPB41L1, ESRRA, FAIM2, FAM168A, FAM168B, FBXL16, FBXL19, FOXO4, FXYD1, GDI1, GIT1, GNB1,
GPRC5B, GRAMD1B, GRIN1, GTF3C1, HCN2, HS6ST1, IL17D, INTS1, ITPK1, KCNJ12, KCNJ4, KCNJ9, KCNQ2, KCTD2, KIF1A, KIF1C, KLC2, LMTK3, LRP3, LYNX1, MAP3K10, MAP4, MAPK8IP1, MAPK8IP3, MAPRE3,
MAST2, MEGF8, MFN2, MINK1, MLLT1, MPRIP, MTSS2, MYADML2, MYBPC2, MYLK2, MYO18A, MYOZ1, NACC2, NCDN, NCOR2, NCS1, NDRG2, NDST1, NEURL1B, NEURL4, NFE2L1, NFIX, NGEF, NRXN2, NUMA1,
OBSCN, OGDH, PACS2, PACSIN1, PACSIN3, PDZD4, PEX5, PHYHIP, PI4KA, PIP5K1C, PKD1, PKD1P1, PLEKHM2, PNMA8B, PPFIA3, PPP3R1, PRKACA, PRKAR1B, PRR12, PRRC2A, PRRC2B, PSD, PTPA, PYGM, RALGDS,
RNF187, RP11-958N24.1, RP5-1187M17.10, RYR1, SBF1, SCAF1, SCN1B, SCN4A, SCRIB, SELENON, SEMA6C, SEPTIN5, SHISA4, SKI, SLC25A23, SMTNL1, SNCB, SNPH, SNTA1, SPTAN1, SPTBN1, SPTBN2, SPTBN4, SREBF2, STMN3,
STRN4, SYN1, SYNGAP1, SYNPO, SYPL2, TAOK2, TBC1D9B, TEF, THRA, TLE5, TMOD4, TNK2, TNNI2, TNNT3, TNPO2, TOM1L2, TPPP, UPF1, WDTC1, YWHAG, ZBTB47, ZC3H7B, ZCCHC24, ZER1, ZNF358
